Organism: Arabidopsis thaliana
Source: Gene Ontology annotations
Aspect: molecular function
Evidence codes: IBA biological aspect of ancestor; IDA direct assay; IEA electronic annotation

Genes annotated directly (1):
- HGO: enables, IDA PMID:22980205; IEA; IBA

GO term: homogentisate 1,2-dioxygenase activity
Catalysis of the reaction: homogentisate + O2 = 4-maleylacetoacetate + H+.
Identifier: GO:0004411
Parent terms: is a oxidoreductase activity, acting on single donors with incorporation of molecular oxygen, incorporation of two atoms of oxygen
